mitochondrial ribosome binding
Canis lupus familiaris, Gene Ontology annotations

Binding to a mitochondrial ribosome.

Identifier: GO:0097177
Parent terms: is a ribosome binding
Child terms with annotated genes: mitochondrial large ribosomal subunit binding (2)
Aspect: molecular function
Evidence codes: IBA biological aspect of ancestor; IEA electronic annotation

Genes annotated directly (1):
- GUF1 (GTP binding elongation factor GUF1): enables, IBA; IEA

Genes annotated directly: enables, IEA (4):
- METTL17 (methyltransferase like 17)
- OXA1L (OXA1L mitochondrial inner membrane protein)
- TACO1 (translational activator of cytochrome c oxidase I)
- TMEM223 (transmembrane protein 223)

Further genes annotated to more specific terms (2):
GTPBP10, MALSU1
